Gene set: PMC2710522__F1
Species: Homo sapiens
Database: Harmonizome dataset PFOCR Pathway Figure Associations 2023
Description: Logic of EGFR/ErbB Signaling: Theoretical Properties and Analysis of High-Throughput Data (Pathway Figure Optical Character Recognition, )
Study: PMC2710522
Link: https://pfocr.wikipathways.org/figures/PMC2710522__F1.html
Set type: pathway

Genes (21):
MTOR, BAD, VAV2, NRG4, AR, PAK1, ERBB4, LIMK1, SOS1, TGFA, EGF, RHEB, GRB2, ERBB2, PTEN, NRG3, ERBB3, STAT3, PDK1, RINL, BTC
